interleukin-4 signaling pathway
Rattus norvegicus, Rat Genome Database Pathway Ontology annotations

Interleukin-4 is a member of the interleukin 2 family of cytokines whose signaling is important for the differentiation of naive T helper cells.

Identifier: PW:0000912
Synonyms: Il-4 signaling pathway
Parent terms: is a interleukin-2 family mediated signaling pathway
Evidence codes: ISO sequence orthology

Genes annotated directly: ISO from PID (64):
Ighg1 Selp Itgb3 Il4 Socs3 Alox15 Retnlb Stat5b Mtor Shc1 Gtf3a Ighe Il10 Pigr Oprm1 Stat6 Jak1 Inpp5d Dok2 Il4r Il5 Il13ra1-ps1 Jak2 Fcer2 Irf4
Mapk14 Egr2 Ets1 Col1a2 Socs5 Il13ra1 Ptpn6 Grb2 Il2rg Sp1 Cd40lg Thy1 Lta Hmga1 Cebpb Fes Irs2 Socs1 Rps6kb1 Mybl1 Aicda Irs1 Cbl Stat5a Col1a1
Jak3 Ccl26 Pik3r1 Il13ra2 Pik3ca Ccl11 Akt1 Myb Tff3 Arg1 Ccl17 Spi1 Parp14 Bcl6
